Organism: Homo sapiens
Source: Enrichr library DisGeNET
Set type: genes associated with a disease
Resource: https://www.disgenet.org

Genes (240):
ABCB1, ABCB6, ACAN, ACVR2A, ADAM15, ADAMTS16, ADAMTS2, ADAMTS3, ADAMTSL1, ADIPOQ, ADIPOR1, ADIPOR2, AGER, AHSA1, AIMP2, AIRE, AKT1, ALX1, ANGPT1, ANGPT2, ANXA5, AREG, ARPP21, BCL2, BCL2L1,
BDNF, BECN1, BIRC5, BMP2, BMP6, BMP7, BMPR2, C4BPA, CARD14, CASP3, CCL11, CCL5, CCN2, CCN3, CCN4, CCN6, CCNA2, CCND1, CCR5, CD24, CD44, CD68, CDC123, CDC25A, CDK2,
CDK4, CDKN1A, CDKN2A, CDKN2B, CHN1, CNMD, COL2A1, COL4A5, COMP, CREBRF, CRK, CTSK, CXCL12, CXCL8, CXCR4, CYCS, DCN, DKK1, EDN1, EFNA5, EGFR, ELSPBP1, ENG, EPAS1, EPHA1,
EPHB2, ERBB2, ETV5, EWSR1, EXT1, EXT2, EXT3, FGF2, FGFR1, FGFR2, FGFR3, GDNF, GFAP, GLB1, GLI1, GLI2, GPC3, GRAP2, HDC, HEMC, HEY1, HGF, HIF1A, HLCS, HMGA2,
HMGB1, HS3ST1, HSP90AA1, HSPG2, ICAM1, IDH1, IDH2, IGF1, IGFBP3, IHH, IL11, IL1A, IL1B, IL6, INHBA, ITGAV, ITGB3, JUNB, KDM1A, KIT, KLK3, LDHA, LINC00328, LRCH1, MAP2,
MAPK1, MAPK14, MAPK3, MAPK8, MATN3, MBD2, MET, MIB1, MIF, MIR10B, MIR145, MIR192, MIR20A, MIR302C, MIR30A, MIR494, MIR497, MIR518B, MIR624, MIR96, MKI67, MMP1, MMP12, MMP13, MMP14,
MMP2, MMP28, MMP3, MMP7, MMP9, MT-CO2, MTAP, MTHFR, MTOR, MUC16, MUC5B, MYC, NBR1, NCOA2, NFATC2, NFKB1, NR4A3, NRAS, OSCP1, PDCD1, PDCD5, PDGFRB, PDPN, PIK3CA, PIK3CB,
PIK3CD, PIK3CG, PLAGL1, PLAU, POLDIP2, PPARG, PPFIBP1, PRDX2, PRNP, PTCH1, PTGER1, PTGS2, PTH, PTH1R, PTHLH, RAB11FIP3, RB1, RIMS2, RNF19A, RRAD, RUNX2, SDC2, SEMA6A, SERPINE1, SESN2,
SH2B2, SIX3, SLC12A9, SLC25A16, SLC2A10, SMAD1, SMARCB1, SMO, SOX4, SOX9, SPP1, SRGAP2, TAF15, TCF7, TEC, TERT, TFG, TGFB1, TGFB2, TGFB3, TIMP1, TLR6, TM7SF2, TMSB4X, TNC,
TNF, TNFRSF11A, TNFSF10, TOB1, TP53, TP53BP1, TRAF4, TUBB3, TUSC3, VCAM1, VCAN, VEGFA, VPS51, XIAP, ZBTB7A

Gene list: Chondrosarcoma
